Organism: Saccharomyces cerevisiae S288C
Source: Gene Ontology annotations
Aspect: molecular function
Evidence codes: IBA biological aspect of ancestor; IDA direct assay; IEA electronic annotation; IGI genetic interaction; IMP mutant phenotype; NAS non-traceable author statement

Genes annotated directly (32):
- PRI1 (DNA primase subunit PRI1): contributes to, IDA PMID:2644256; IDA PMID:3061469; IDA PMID:3888995 | enables, IGI with PRI2 PMID:8436268; IMP PMID:8436268; IEA; IBA
- PRI2 (DNA primase subunit PRI2): contributes to, IDA PMID:3061469; IDA PMID:3888995; IGI with PRI1 PMID:8436268; IMP PMID:8436268
- RET1: contributes to, IDA PMID:3905793; IBA | enables, IEA
- RPA12: contributes to, IDA PMID:9837969; IBA | enables, IDA PMID:24153184; IEA
- RPA135: contributes to, IDA PMID:9837969; IBA | enables, IDA PMID:24153184; IEA
- RPA14: contributes to, IDA PMID:9837969 | enables, IDA PMID:24153184
- RPA190: contributes to, IDA PMID:3054507; IDA PMID:9837969; IBA | enables, IDA PMID:24153184; IEA
- RPA34: contributes to, IDA PMID:9837969 | enables, IDA PMID:24153184
- RPA43: contributes to, IDA PMID:9837969 | enables, IDA PMID:24153184
- RPA49: contributes to, IDA PMID:9837969 | enables, IDA PMID:24153184
- RPB10: contributes to, IDA PMID:3905793; IDA PMID:8288647; IDA PMID:9837969; IBA | enables, IDA PMID:24153184; IEA
- RPB11: contributes to, IDA PMID:8288647; IBA | enables, IEA
- RPB2: contributes to, IDA PMID:8288647; IBA | enables, IEA
- RPB3: contributes to, IDA PMID:8288647; IBA | enables, IEA
- RPB5: contributes to, IDA PMID:3905793; IDA PMID:8288647; IDA PMID:9837969; IBA | enables, IDA PMID:24153184; IEA
- RPB8: contributes to, IDA PMID:3905793; IDA PMID:8288647; IDA PMID:9837969; IBA | enables, IDA PMID:24153184; IEA
- RPB9: contributes to, IBA | enables, IEA
- RPC10: contributes to, IDA PMID:3905793; IDA PMID:8288647; IDA PMID:9837969; IBA | enables, IDA PMID:24153184; IEA
- RPC11: contributes to, IDA PMID:3905793; IDA PMID:9869639; IMP PMID:9869639; IBA | enables, IEA
- RPC17: contributes to, IDA PMID:10611227; IDA PMID:3905793
- RPC19: contributes to, IDA PMID:3905793; IDA PMID:9837969; IBA | enables, IDA PMID:24153184; IEA
- RPC25: contributes to, IDA PMID:3905793 | enables, IEA
- RPC31: contributes to, IDA PMID:3905793
- RPC34: contributes to, IDA PMID:3905793
- RPC37: contributes to, IDA PMID:3905793
- RPC40: contributes to, IDA PMID:3905793; IDA PMID:9837969; IBA | enables, IDA PMID:24153184; IEA
- RPC53: contributes to, IDA PMID:3905793
- RPC82: contributes to, IDA PMID:3905793
- RPO21: contributes to, IDA PMID:8288647; IBA | enables, IEA
- RPO26: contributes to, IDA PMID:3905793; IDA PMID:8288647; IDA PMID:9837969; IBA | enables, IDA PMID:24153184; IEA
- RPO31: contributes to, IDA PMID:3905793; IBA | enables, IEA
- RPO41: enables, IDA PMID:2426263; IDA PMID:26184436; IDA PMID:3517858; IEA; 1 more

Complexes and other annotated entities (6):
- Mitochondrial DNA-directed RNA polymerase complex: enables, IDA PMID:21911502
- DNA-directed RNA polymerase II complex: enables, IDA PMID:2179949
- DNA ligase IV complex: enables, IDA PMID:15342630
- DNA polymerase alpha:primase complex: enables, NAS PMID:32379761
- DNA-directed RNA Polymerase I complex: enables, IDA PMID:15520468
- DNA-directed RNA polymerase III complex: enables, IDA PMID:16362040

GO term: DNA-directed RNA polymerase activity
Catalysis of the reaction: nucleoside triphosphate + RNA(n) = diphosphate + RNA(n+1). Utilizes a DNA template, i.e. the catalysis of DNA-template-directed extension of the 3'-end of an RNA strand by one nucleotide at a time. Can initiate a chain 'de novo'.
Identifier: GO:0003899
Parent terms: is a 5'-3' RNA polymerase activity
